microRNA: mmu-miR-6384
Species: Mus musculus
Database: DIANA-TarBase v9

Targets supported by HITS-CLIP (1):
Pdik1l
